Organism: Xenopus laevis
Source: Gene Ontology annotations
Aspect: biological process
Evidence codes: IEA electronic annotation

Genes annotated directly (1):
- clcf1.L (cardiotrophin- ike cytokine factor 1 L homeolog): acts upstream of or within, IEA

GO term: ciliary neurotrophic factor-mediated signaling pathway
The series of molecular signals initiated by the binding of a ciliary neurotrophic factor (CNTF) to its receptor on the surface of a target cell, and ending with the regulation of a downstream cellular process, e.g. transcription.
Identifier: GO:0070120
Synonyms: ciliary neurotrophic factor-mediated signalling pathway; CNTF-mediated signaling pathway
Parent terms: is a cytokine-mediated signaling pathway
